Organism: Mus musculus
Source: MSigDB 2026.2.Mm, GO biological process

Members (8):
- Ambra1 (autophagy/beclin 1 regulator 1)
- Prkn (parkin RBR E3 ubiquitin protein ligase)
- Rnf135 (ring finger protein 135)
- Trim32 (tripartite motif-containing 32)
- Trim6 (tripartite motif-containing 6)
- Ube2c (ubiquitin-conjugating enzyme E2C)
- Ube2k (ubiquitin-conjugating enzyme E2K)
- Ube2s (ubiquitin-conjugating enzyme E2S)

Gene set: GOBP_FREE_UBIQUITIN_CHAIN_POLYMERIZATION
free ubiquitin chain polymerization
Exact source: GO:0010994
